Factor: Mesp1 (mesoderm posterior 1)
Species: Mus musculus
Database: ChIP-Atlas target genes
Method: ChIP-seq peaks within 1 kb of the transcription start site, averaged over public experiments; at most 1,000 genes are listed

Genes ranked by mean peak score (1000):
Rasgrp3, Dll3, Lfng, Hoxb3, Zmynd8, Notch1, Eif4e1b, Pcbp4, Cdcp2, Efna3, Zbtb21, Lad1, Dleu7, Bcl6, Gpr158, Gse1, Rtn4, Ifitm1, Srrm4, Krtap5-3, Ca14, Lyzl6, Poln, Haus3, Rxfp4,
Mycn, Dock11, Smarcd2, Atp6v1h, Acsm4, Prickle1, Krtap4-16, Lpar6, Neurod1, Prdx2, Tnr, Dennd1b, Krtap4-25, Sema3g, Tor1b, Sema4c, Eda, Atp1b2, Spart, Tsku, Hes6, Sh3bp1, Arg1, Cd55b, Itgb6,
Ece1, Kcnh7, Cald1, Gata2, Spg21, Robo3, Rftn1, R3hdml, Ubr5, Adam5, Dll1, Slc40a1, Gm7244, Gpr157, Sec14l4, Krtap3-2, Phldb2, Krtap10-31, Anxa11, Tceal6, Prag1, Krtap16-1, Arhgap24, Deup1, Krtap4-2,
Pacsin1, Sspn, Mrpl3, Krtap3-3, Gm3667, Krtap10-34, Prss22, Vash1, Tmem229a, Acot11, Krtap4-1, Rel, Krtap10-30, Slc45a3, Ptprz1, Parvb, Kdm3a, Gale, Insm1, Stra6, Fgd4, Krtap9-21, Krtap9-20, Slc25a51, Gm2237,
Sema6d, L3mbtl3, Zfp663, Adam2, Lurap1, Krtap9-22, Ptgds, Krtap9-1, Asmt, Gm4791, Krtap9-5, Chodl, Gadd45b, Cyp4x1, Cbfa2t3, Csrp2, Zbtb18, Krtap10-20, Sulf1, Art3, Ndufb10, Hgd, Phkg1, Oasl1, Gigyf2,
Zfp458, Borcs5, Tle4, Ddr1, Ms4a10, Plcxd1, Xrn2, Ntrk2, Ap2b1, Cplx2, Axin2, Tmed7, Eif1a, Pcif1, Osbpl2, Dynlt5, Flrt3, Dnm2, Eya2, Has2, Lrp8, Ado, Myadm, Il27, Smim5,
Actn1, Magi1, Or9r7, Rgs3, Hmgxb3, Tmem119, Stmn4, Pkp3, BC048679, Abcg2, Slc9a9, Krtap10-24, Pafah1b2, Ankrd6, Ildr1, Tubg2, Plxdc2, Zbtb40, Nat10, Krtap4-21, Krtap4-20, Syt11, Map2k6, Gm3739, Dennd4a,
Anp32a, Krtap10-35, Tnfrsf19, Zeb2, Fxr2, Csnk1d, Dux, Gspt1, Or9r3, Ccdc81, Spice1, Trim66, Fgf22, Atoh8, Srm, Gpr19, Tbc1d7, Adgrg5, Clic4, Mrpl28, Krtap10-27, Krtap10-28, Slc6a11, Sfi1, Krtap10-21,
Senp1, Pfkm, Cc2d2a, Inf2, Rnf38, Hdac10, Etv4, Apmap, Tmem205, Ccdc159, Bcar3, Ifnar2, Tfpi, Kcna2, Spock2, Mxd3, Tfdp2, Swap70, Cbx2, Slc6a8, Rabl2, 2610042L04Rik, Tmcc2, Ceacam10, Ppp1r8,
Mrc1, Pcsk2, Chd7, Lpar1, Krtap10-29, Txlnb, Rps29, Smim13, Itgb7, Zbtb47, Igsf5, Cxadr, Hsdl2, Phc1, Zswim1, Ptpn5, Inka1, Pdp1, Ccdc34, Vwa2, Krtap10-22, Fam124b, Jade1, Fzd1, Crabp1,
Bbc3, Rimbp3, Ctsb, Gpcpd1, Ptprr, Cpox, Numbl, 4930503B20Rik, Cactin, Lyn, Cdc20b, Pgk1, Map3k9, Lypla2, Kxd1, Tspan14, Catspere1, Gm10406, Runx1t1, Krtap10-10, Nova1, Rras, Tsc22d1, Ccndbp1, Mgat4c,
Krtap4-6, Krtap4-13, Cenpb, Uckl1, Lef1, Vsir, Mib2, Col24a1, Tbrg1, Accs, Gm3173, Trib1, Krtap4-8, Prtg, H2-Ab1, Cltc, Ptov1, Prkca, Abhd17c, Serinc5, Krtap10-4, Patz1, Cacna1c, Pla2g10, Zfp113,
Uck2, Serping1, Krtap10-23, Ccdc149, Kndc1, Fbxw11, Krtap12-20, B3gnt2, Atp10d, Mrps31, Ifnz, Cdc34, Gxylt2, Gm3752, Fcgr2b, Wdr81, Adnp, Ldb1, Ints6, Fasn, Coq2, Oxr1, Gm13285, Dpy19l4, Nans,
Cd38, Nfe2l2, Fam110c, Ccdc80, Sprr2a3, Spag16, Krtap5-5, Ripply1, Apbb2, Pkn2, Gm13290, Gm13289, Rnase6, Vegfa, Trerf1, Susd2, Krtap4-22, Dennd6b, Tbc1d30, Kcnip4, Fbxl22, Afg2a, Nudt6, Cyp1b1, Impg1,
Vkorc1, Gm13287, Elf3, Mb, Smarca5, Skil, Slc39a3, Krtap4-26, Ddhd1, Dynlt2a2, Dynlt2a3, Dgki, Nudt15, Caly, Wipf2, Epha2, Ermardl2, Usp18, Ripply2, Tcte3, Mtcl2, Poglut3, Ermardl1, Gtf3c6, Aanat,
Polr1has, Polr1h, Sash1, Calr4, Capn1, Tmem135, Mmd2, Tcf20, Marf1, Ces1c, Ap1g1, Kcnd2, Vwa8, Ubxn7, Kmt2a, Zfp7, Erdr1x, Ssbp2, Gtf2ird1, Cep112, Cd40, Map1lc3b, 2610528J11Rik, Krtap5-1, Cpvl,
Lyzl4, Kif26a, Sema3d, Klhl34, Gpatch8, Gpc6, Pak6, Krtap5-20, Pkm, Cirbp, Htatsf1, Gramd2b, Rab15, Arhgap12, Tsc22d4, Atp2c1, Afmid, Ncbp3, Gm13275, Krtap4-7, Dchs2, Cer1, Rgs7, Samd14, Nepn,
Gpr150, Spink4, Mfap4, Mapk8ip1, Ccdc158, Tmcc1, Rrs1, Or5p80, Gzmn, Adm2, Garre1, Dnajb5, Dhrs13, Pds5a, Xrcc1, Pinlyp, H4c12, Txndc9, Eif5b, Lrrn1, Krt12, Csf3r, Gcnt2, Osbpl7, Adcy7,
Efemp1, Msra, E2f7, Btbd17, Glt8d2, Dlc1, Rrp1, Rab5b, Spry2, Fbxl3, Dus1l, Gm3696, Fbxo11, Esd, Tfap4, Foxp1, Etfrf1, Dnai7, Spg11, Slc27a6, Chd9, H4c18, Catspere2, Nudt3, Nek4,
Akap6, Nsg2, Nfkbia, Hyal1, Fig4, Ak9, Upf1, Smpd2, Ppil6, Arhgef1, Cipc, Cd8a, Cd160, Fhl2, Cpsf1, Enpp3, D430019H16Rik, Nob1, Grid2ip, Ints14, Rgcc, Ticam2, Wfs1, Rpl37rt, Vangl2,
Prom1, Zmat3, Zc3h12c, Hpgds, Hpcal4, Cpxm1, Hoxc9, Crb2, Psme1, Epn3, Ptpn21, Dgke, Prpf18, Gorasp2, Th, Mtmr9, Hpca, Tmem121b, Limk2, Ddost, Atad1, Adck5, Zfp963, Chgb, Gm13272,
Gm13276, Spx, Pomgnt2, Nsfl1c, Dusp29, Arhgef5, Plppr1, Pfkfb1, Apex2, Clmp, Cpe, Clvs1, Opn3, Osbpl9, Fsip2l, Cr1l, Arid5a, Anapc5, Srebf1, Kdm2b, Krtap4-9, Ifi208, Zfp41, Uchl5, Ro60,
Abca9, Sorbs3, Ralgps2, Ly6e, Rab33b, Krtap10-33, Bax, Slc39a13, Fjx1, Ube2b, Ldaf1, H1f3, Fam90a1a, Arid2, Spata31e2, Mrgpre, Obi1, Nmnat1, Lzic, Slfn2, Nfat5, Mettl9, Capg, Kctd18, H2bc12,
H2ac12, Dnajc7, Zfp341, Nudt1, Nedd4, Chmp7, Trim80, Ptk7, Mmp11, Kcns3, Itm2b, Chchd10, Stag1, H4f16, H3c15, H3c14, Cass4, Epb41l5, Xrn1, Homer3, Stx16, Whr1, Sec14l1, Scg3, Mospd2,
Fancb, Dxo, Tacr1, Ccar2, Thpo, Akap12, Optc, Riok1, Cage1, Tbx5, Tpt1, Prmt8, Pcolce2, Antxr1, Akr1b1, Sf3a3, Rnaset2b, Rnaset2a, Lama1, Ube2z, Htra2, Slc33a1, Nr3c1, Ctnna1, Capza2,
Akap7, Zc3h15, Psmd3, Peli3, Kdm1a, Notch2, Klhdc4, Clu, Chd1l, Utp14b, Rcbtb1, Acsl3, Slc27a2, Rnf11, Vps36, Efcab6, Vwc2l, Ptk2b, Mfsd8, Dnajc11, Csrp1, Arhgap32, Sh3gl1, Cnmd, Mob4,
Zkscan8, Vps26c, Pcbp2, Zfat, Pcdhgb6, Mcoln1, Shroom3, Ppp1ccb, Ppp1cc, Slc33a2, Rpl27, Mnat1, Gm13286, Vpreb1a, Rpl37, Myt1l, Itih2, Elavl2, Gm13288, Ebi3, Cdkn1b, Abcd4, Ndufb7, Xtbd1, H3c13,
H2bc18, Efna1, Timm10, Sprr2a2, Sprr2a1, Sod3, Pfas, Zfp568, Slc6a9, Mrpl54, Mcub, Gm536, E030030I06Rik, Cd63, Zbed3, Hlcs, Cntnap2, Tpst1, Sh3glb1, Pld2, Dennd2a, Smtn, Ist1, Gm3488, Ggta1,
Notch4, Med23, Chrna9, Arl10, Pex11b, Lyrm9, Ift46, Dnaaf4, Calm1, Vps4a, Dnajc6, Wif1, Rsad1, Rnf115, Polr3c, Med4, Krtap4-27, Syt14, Ptgfrn, Gm2956, Chit1, Birc6, Thoc1, Rhbdl3, G2e3,
Irf2bpl, Greb1l, Cbx7, Stx18, Pip4p2, Pcm1, Or2i1, Mtg1, Mdp1, Lrrcc1, Itprid2, Gne, Gm2a, Fabp7, Eps15, Dennd10, Cdiptos, Cdipt, Rsph3b, Pigc, 4930558K02Rik, Tmem126b, Tab1, Megf8, Cnot6,
St6gal1, Spred2, Rcor2, Nup54, Gm21190, Ap2s1, Trpm7, Fbxo5, Cln5, Angpt4, Zfp398, Rbm24, Rad23b, Pgpep1, Heatr5a, Cxcl17, Birc5, Tspo2, Slc25a39, Phc2, Pfdn5, Oma1, Etnk2, Ccdc14, Arl8b,
Tob2, Gm3411, Ebag9, Clip4, Trim50, Slc17a5, Osbpl3, Nme1, Atxn7l3, Alyref2, Adamtsl1, Xrcc6, F2r, Desi1, Abca1, Zfp142, Trim13, Inava, Dusp12, Bcs1l, Azin1, Ambra1, Trmt2a, Tmem131l, Ranbp1,
Ptpn9, Mycbp2, Fyn, Cilk1, Usp15, Rps27l, Exosc9, Zfpl1, Zfp148, Psmd12, Pcdh9, Dhx8, Cdca5, Zfp978, Rbfox2, Abcg1, Trub2, Ndufab1, Mtus1, Mafa, H3c10, H2bc13, H2ac13, Brpf3, Arhgef10l,
Zfp467, Smad4, Mrpl1, Mical1, Kynu, Dpy30, Dgkh, Cltrn, BC052040, Ap3s2, Angel1, Styx, Klhdc2, Hilpda, Zbtb12, Wtap, Tle6, Gatad2a, Pxk, Ptpn2, Esrrg, Bcl7c, B3galt4, Yap1, Uspl1,
Thy1, Tafa5, Rps19bp1, Por, Patl1, Nvl, Map2k5, Brox, Aida, Uhrf2, Tfam, Nub1, Dipk1b, Cmklr2, Drg1, Ube2g1, Qtman, Ssrp1, Rab8a, Nelfa, Mbd2, Gpr155, Gadd45g, Ermard, Zfp395,
Ube2n, Snx27, Sfxn4, Scd2, Opa1, Or51d1, Or55b3, Map2, Haus7, Fer, Eif6, Bloc1s5, Bcl2l11, Tfg, Spa17, Siae, Rbm39, Rap1gap, Ppp2r5a, Nudt19, Gabpb2, Enkd1, Ccny, Acer2, 4933405L10Rik,
Tap1, Qser1, Psmb9, Ppp2r3a, Phf21a, Phf10, Med9, Lmo7, H3c6, Eif4b, C2cd5, Ammecr1l, Aftph, Acad12, Tef, Sh3bp5, Ptpn3, Otud3, Olfm1, Iqgap2, Ccdc170, Spsb4, Sh2b1, Rubcn, H2ac24,
H2ac23, Fyttd1, Cep70, Cacfd1, Uqcrc1, Tex261, Spry1, Slc18a3, Pla2g15, Jup, Chat, Ccnd3, Atad2b, Sptan1, Otud7b, Man2c1, Gabra5, Adamts9, Tnfrsf13c, Prickle4, Kif7, Hmx2, Gnpnat1, Frs3, Fis1,
Cbln3, Smarcd1, Elmo1, Tbxa2r, Rtf2, Mpc2, Mest, Litaf, Dcaf6, Zfp786, Vamp4, Ttc4, Trir, Tpra1, Tfb2m, Tango2, Socs6, Slc27a4, Rint1, Rhot1, Rfesd, Rasef, Psmg2, Pard3, Orc5,
Nod2, Nfe2l3, Ndufb8, Naxe, Mrps18c, Mrpl44, Mrnip, Luc7l2, Inpp5a, Helq, Exoc2, Epha5, Ctps2, Cnst, Clasp2, Chordc1, Cep76, Ccdc88a, Brca2, Atp1a2, Arvcf, Angpt1, Tpbg, Shprh, Cyb5r4
